Organism: Bos taurus
Source: Gene Ontology annotations
Aspect: biological process
Evidence codes: IBA biological aspect of ancestor; IEA electronic annotation; ISS sequence or structural similarity

Genes annotated directly (6):
- DAP (death associated protein): involved in, IBA; IEA
- TFPT (TCF3 fusion partner): involved in, ISS; IBA; IEA
- ANXA6 (annexin A6): involved in, IBA
- BAX (BCL2 associated X, apoptosis regulator): involved in, ISS
- DAPL1 (death associated protein like 1): involved in, IBA
- DAXX (death domain associated protein): involved in, IBA

Genes annotated directly: involved in, IEA (20):
CASP8AP2, FADD, SYK, DAPK1, CARD9, SHH, PPARD, CLEC7A, NODAL, PDE3A, SGPL1, SMAD3, DIABLO, PYCARD, P2RX4, APAF1, ACVR1C, MLLT11, DIDO1, BAK1

Further genes annotated to more specific terms (110):
- A0A3Q1LRT3
- A0AAA9S9T4
- ACVR1B (activin A receptor type 1B)
- ARL6IP5 (ADP ribosylation factor like GTPase 6 interacting protein 5)
- ATF2 (activating transcription factor 2)
- ATF4 (activating transcription factor 4)
- ATM (ATM serine/threonine kinase)
- BAG3 (BAG cochaperone 3)
- BAG6 (BAG cochaperone 6)
- BBC3 (BCL2 binding component 3)
- BCL2 (BCL2 apoptosis regulator)
- BCL2A1 (BCL2 related protein A1)
- BCL2L10 (BCL2 like 10)
- BCL2L2 (BCL2 like 2)
- BID (BH3 interacting domain death agonist)
- BLOC1S2 (biogenesis of lysosomal organelles complex 1 subunit 2)
- BNIP3 (BCL2 interacting protein 3)
- BRSK2 (BR serine/threonine kinase 2)
- CASP3 (caspase 3)
- CASP6 (caspase 6)
- CASP8 (caspase 8)
- CASP9 (caspase 9)
- CD70 (CD70 molecule)
- CDIP1 (cell death inducing p53 target 1)
- CDKN1A (cyclin dependent kinase inhibitor 1A)
- CEBPB (CCAAT enhancer binding protein beta)
- CHEK2 (checkpoint kinase 2)
- CLU (clusterin)
- COA8 (cytochrome c oxidase assembly factor 8)
- CRIP1 (cysteine rich protein 1)
- CYP1B1 (cytochrome P450 family 1 subfamily B member 1)
- DAB2IP (DAB2 interacting protein)
- DDIT3 (DNA damage inducible transcript 3)
- DDIT4 (DNA damage inducible transcript 4)
- DDX47 (DEAD-box helicase 47)
- DDX5 (DEAD-box helicase 5)
- DELE1 (DAP3 binding cell death enhancer 1)
- DYRK2 (dual specificity tyrosine phosphorylation regulated kinase 2)
- E2F1 (E2F transcription factor 1)
- EP300 (E1A binding protein p300)
- ERN2 (endoplasmic reticulum to nucleus signaling 2)
- ERO1A (endoplasmic reticulum oxidoreductase 1 alpha)
- F1MV39
- FAS (Fas cell surface death receptor)
- FGFR3 (fibroblast growth factor receptor 3)
- FHIT (fragile histidine triad diadenosine triphosphatase)
- FNIP2 (folliculin interacting protein 2)
- GABARAP (GABA type A receptor-associated protein)
- GGCT (gamma-glutamylcyclotransferase)
- GSK3B (glycogen synthase kinase 3 beta)
- GSKIP (GSK3B interacting protein)
- HIC1 (HIC ZBTB transcriptional repressor 1)
- HINT1 (histidine triad nucleotide binding protein 1)
- HIPK1 (homeodomain interacting protein kinase 1)
- HIPK2 (homeodomain interacting protein kinase 2)
- HTRA2 (HtrA serine peptidase 2)
- IFI27L2 (interferon, alpha-inducible protein 27-like 2)
- IFI6 (interferon alpha inducible protein 6)
- IFNG (interferon gamma)
- IKBKE (inhibitor of nuclear factor kappa B kinase subunit epsilon)
- IL18 (interleukin 18)
- INHBA (inhibin subunit beta A)
- ISG12(B) (TLH29 protein precursor-like)
- ITPR1 (inositol 1,4,5-trisphosphate receptor type 1)
- JMY (junction mediating and regulatory protein, p53 cofactor)
- LAPTM5 (lysosomal protein transmembrane 5)
- LGALS12 (galectin 12)
- LOC510798 (tumor necrosis factor receptor superfamily member 6)
- MAP3K5 (mitogen-activated protein kinase kinase kinase 5)
- MYC (MYC proto-oncogene, bHLH transcription factor)
- NFKBIZ (NFKB inhibitor zeta)
- NGFR (nerve growth factor receptor)
- NLRP1 (NLR family pyrin domain containing 1)
- NOL3 (nucleolar protein 3)
- P2RX7 (purinergic receptor P2X 7)
- PDK1 (pyruvate dehydrogenase kinase 1)
- PDK2 (pyruvate dehydrogenase kinase 2)
- PDPK1 (3-phosphoinositide dependent protein kinase 1)
- PHLDA3 (pleckstrin homology like domain family A member 3)
- PMAIP1 (phorbol-12-myristate-13-acetate-induced protein 1)
- PML (PML nuclear body scaffold)
- POU4F1 (POU class 4 homeobox 1)
- PPP1R13B (protein phosphatase 1 regulatory subunit 13B)
- PRKDC (protein kinase, DNA-activated, catalytic subunit)
- QRICH1 (glutamine rich 1)
- RHOT1 (ras homolog family member T1)
- RHOT2 (ras homolog family member T2)
- RIPK1 (receptor interacting serine/threonine kinase 1)
- RNF186 (ring finger protein 186)
- RRP8 (ribosomal RNA processing 8)
- SELENOK (selenoprotein K)
- SFN (stratifin)
- SIRT1 (sirtuin 1)
- SIVA1 (SIVA1 apoptosis inducing factor)
- SNW1 (SNW domain containing 1)
- STK11 (serine/threonine kinase 11)
- STK24 (serine/threonine kinase 24)
- TGFB1 (transforming growth factor beta 1)
- TGFB2 (transforming growth factor beta 2)
- TMEM238L (transmembrane protein 238 like)
- TNF (tumor necrosis factor)
- TOPORS (TOP1 binding arginine/serine rich protein, E3 ubiquitin ligase)
- TP53 (tumor protein p53)
- TP53BP2 (tumor protein p53 binding protein 2)
- TP63 (tumor protein p63)
- TRADD (TNFRSF1A associated via death domain)
- TRIB3 (tribbles pseudokinase 3)
- UACA (uveal autoantigen with coiled-coil domains and ankyrin repeats)
- VDAC2 (voltage dependent anion channel 2)
- ZNF622 (zinc finger protein 622)

GO term: apoptotic signaling pathway
The series of molecular signals which triggers the apoptotic death of a cell. The pathway starts with reception of a signal, and ends when the execution phase of apoptosis is triggered.
Identifier: GO:0097190
Synonyms: apoptotic signalling pathway; induction of apoptosis by extracellular signals
Parent terms: is a signal transduction; part of apoptotic process
Child terms with annotated genes: release of cytochrome c from mitochondria (13); extrinsic apoptotic signaling pathway (37); intrinsic apoptotic signaling pathway (86); mitochondrial outer membrane permeabilization (5)
